RNA polymerase III type 1 promoter sequence-specific DNA binding
Arabidopsis thaliana, Gene Ontology annotations

Binding to a sequence of DNA that is a part of a type 1 promoter that controls transcription by RNA polymerase III. Type 1 promoters are found in 5S rRNA genes, downstream of the transcription start site within the sequence of the mature RNA, and require TFIIIA for recognition.

Identifier: GO:0001002
Parent terms: is a RNA polymerase III cis-regulatory region sequence-specific DNA binding; is a 5S rDNA binding
Aspect: molecular function
Evidence codes: IBA biological aspect of ancestor

Genes annotated directly (1):
- AT1G19485 (Transducin/WD40 repeat-like superfamily protein): contributes to, IBA
